Relations of Homo sapiens SDHB in curated interaction databases, through Pathway Commons

SDHB interacts with AAR2 (BioGRID) [PMID 28515276]; AARS2 (BioGRID) [PMID 34079125]; ABCA1 (BioGRID/HPRD) [PMID 12054535]; ABCE1 (BioGRID) [PMID 25659154]; ACAD11 (IntAct/BioGRID) [PMID 28514442, 33961781]; ACAD9 (BioGRID) [PMID 32877691]; ACAT1 (BioGRID) [PMID 22939629]; ACLY (BioGRID) [PMID 26344197]; ACSF3 (IntAct/BioGRID) [PMID 28514442, 33961781]; AGL (BioGRID) [PMID 26344197]; AIMP2 (BioGRID) [PMID 35546148]; ATP5F1A (IntAct) [PMID 24983503]; ATP5F1B (IntAct/BioGRID) [PMID 22939629, 24983503]; ATP6AP2 (BioGRID) [PMID 26344197]; ATXN3 (BioGRID) [PMID 29111377]; AUH (BioGRID) [PMID 32877691]; BAG5 (BioGRID) [PMID 32850835]; BCL2L14 (IntAct/BioGRID) [PMID 30833792]; BIRC3 (BioGRID) [PMID 30948266]; C1QBP (BioGRID) [PMID 32877691]; CAND1 (IntAct/BioGRID) [PMID 21145461]; CARTPT (BioGRID) [PMID 17634068]; CCNF (BioGRID) [PMID 33729478, 36114006]; CDK7 (BioGRID) [PMID 36042349]; CHCHD4 (BioGRID) [PMID 33961781].
SDHB interacts with CISD1 (BioGRID) [PMID 26344197]; CIT (BioGRID) [PMID 31586073]; CLPP (DIP/BioGRID) [PMID 27389535, 31056398, 32628020]; CLPX (IntAct/DIP/BioGRID) [PMID 27389535, 28514442]; CLUAP1 (BioGRID) [PMID 29615496]; COPS5 (IntAct/BioGRID) [PMID 21145461]; COQ9 (BioGRID) [PMID 27499296]; COX4I1 (BioGRID) [PMID 26344197]; CS (BioGRID) [PMID 26344197, 32877691, 34079125]; CUL1 (IntAct/BioGRID) [PMID 21145461]; CUL2 (IntAct/BioGRID) [PMID 21145461]; CUL3 (IntAct/BioGRID) [PMID 21145461, 35563538]; D2HGDH (IntAct/BioGRID) [PMID 28514442, 33961781]; DISC1 (IntAct) [PMID 31413325]; DLAT (BioGRID) [PMID 26344197]; DLD (BioGRID) [PMID 26344197]; DNAJA3 (BioGRID) [PMID 33957083]; DNAJC15 (BioGRID) [PMID 33957083]; DUSP13A (BioGRID) [PMID 27432908]; DUSP13B (BioGRID) [PMID 27432908]; EGLN3 (BioGRID) [PMID 26972000]; EMC1 (BioGRID) [PMID 27342126]; ENG (IntAct/BioGRID) [PMID 31540324]; FLOT1 (IntAct) [PMID 24983503]; FLOT2 (IntAct) [PMID 24983503].
SDHB interacts with FXN (IntAct) [PMID 15961414]; FZR1 (BioGRID) [PMID 33306668]; GABARAP (IntAct) [PMID 20562859]; GABARAPL1 (IntAct) [PMID 20562859]; GATD3 (BioGRID) [PMID 32877691]; GEM (IntAct/BioGRID) [PMID 18230642, 18624398]; GFM1 (BioGRID) [PMID 32877691]; GPD2 (BioGRID) [PMID 26344197]; GPI (BioGRID) [PMID 26344197]; GSN (BioGRID) [PMID 22939629]; HARS2 (IntAct/BioGRID) [PMID 28514442, 33961781]; HDAC4 (BioGRID) [PMID 27684187]; HEATR3 (BioGRID) [PMID 35271311]; HINT2 (BioGRID) [PMID 32877691]; HK1 (BioGRID) [PMID 31536960]; HNRNPUL2 (BioGRID) [PMID 22939629]; HSCB (IntAct/BioGRID) [PMID 24606901, 26749241, 28380382]; HSPA9 (IntAct) [PMID 24606901, 24983503, 26749241]; HSPD1 (IntAct/BioGRID) [PMID 24983503, 29568061]; IKBKE (IntAct) [PMID 17353931]; ILVBL (BioGRID) [PMID 26344197]; IMMP2L (IntAct/BioGRID) [PMID 31617661]; IQGAP1 (BioGRID) [PMID 22939629]; ISCU (IntAct) [PMID 24606901, 26749241]; ITGA4 (BioGRID) [PMID 22623428].
SDHB interacts with IWS1 (BioGRID) [PMID 22939629]; JUN (IntAct) [PMID 25609649]; LAMTOR2 (BioGRID) [PMID 22939629]; LARS2 (IntAct/BioGRID) [PMID 28514442]; LDHA (BioGRID) [PMID 26344197]; LRPPRC (BioGRID) [PMID 32877691]; LRRK2 (IntAct) [PMID 31046837]; MAP2K7 (IntAct/BioGRID) [PMID 32707033]; MAP4K2 (BioGRID) [PMID 32640226]; MAPT (IntAct) [PMID 35063084]; MAT2A (BioGRID) [PMID 26344197]; MCC (IntAct) [PMID 17353931]; MCU (BioGRID) [PMID 32877691]; MDH2 (BioGRID) [PMID 26344197, 32877691]; METTL17 (BioGRID) [PMID 32877691]; MGST3 (IntAct) [PMID 29568061]; MMADHC (IntAct/BioGRID) [PMID 28514442]; MRM1 (BioGRID) [PMID 29568061]; MRPL20 (BioGRID) [PMID 22939629]; MRPL40 (BioGRID) [PMID 22939629]; MRPL45 (BioGRID) [PMID 22939629, 26344197]; MRPL48 (BioGRID) [PMID 26344197]; MRPS10 (BioGRID) [PMID 22939629]; MRPS5 (BioGRID) [PMID 22939629]; MSRA (BioGRID) [PMID 32456285].
SDHB interacts with MT-CO2 (BioGRID) [PMID 26344197]; MTCH2 (BioGRID) [PMID 26344197]; MTMR14 (BioGRID) [PMID 28675297]; MTRES1 (BioGRID) [PMID 32877691]; MYC (BioGRID) [PMID 35013218]; MYCN (BioGRID) [PMID 35013218]; MYLK (IntAct/BioGRID) [PMID 32707033]; NCAPD3 (IntAct) [PMID 29028794]; NDUFA10 (BioGRID) [PMID 22939629]; NDUFA12 (BioGRID) [PMID 26344197]; NDUFA2 (BioGRID) [PMID 26344197]; NDUFA4 (BioGRID) [PMID 27499296]; NDUFA6 (BioGRID) [PMID 26344197]; NDUFA9 (BioGRID) [PMID 22939629]; NDUFAB1 (IntAct/BioGRID) [PMID 28514442]; NDUFB11 (BioGRID) [PMID 22939629]; NDUFB6 (BioGRID) [PMID 22939629]; NDUFB9 (BioGRID) [PMID 22939629, 26344197]; NDUFS1 (BioGRID) [PMID 22939629, 26344197]; NDUFS4 (BioGRID) [PMID 26344197]; NDUFS8 (BioGRID) [PMID 26344197]; NDUFV1 (BioGRID) [PMID 26344197]; NDUFV2 (BioGRID) [PMID 22939629, 26344197]; NIPSNAP3A (IntAct/BioGRID) [PMID 28514442]; OCIAD1 (BioGRID) [PMID 22939629, 29937147].
SDHB interacts with OTUB1 (IntAct/BioGRID) [PMID 26752685]; OXA1L (BioGRID) [PMID 22939629]; P2RY6 (IntAct/BioGRID) [PMID 30833792]; PAPLN (BioGRID) [PMID 33961781]; PDHA1 (BioGRID) [PMID 26344197, 34079125]; PDHA2 (BioGRID) [PMID 26344197]; PDK1 (IntAct/BioGRID) [PMID 29568061]; PDPR (IntAct/BioGRID) [PMID 28514442]; PHB1 (IntAct) [PMID 24983503]; PIGR (BioGRID) [PMID 34638806]; PIGS (BioGRID) [PMID 22939629]; PIH1D1 (BioGRID) [PMID 28515276]; PIK3R5 (IntAct/BioGRID) [PMID 18230642, 18624398]; PJA2 (BioGRID) [PMID 35918402]; POLG (IntAct/BioGRID) [PMID 28514442, 33961781]; PRDX6 (BioGRID) [PMID 26344197]; PREPL (IntAct/BioGRID) [PMID 28514442, 33961781]; PRKN (BioGRID) [PMID 35256949]; PTPDC1 (BioGRID) [PMID 27432908]; RAB7A (BioGRID) [PMID 26344197]; RAB7B (BioGRID) [PMID 33961781]; RAB8A (BioGRID) [PMID 26344197]; RBM14 (BioGRID) [PMID 22939629]; RECQL4 (BioGRID) [PMID 29229926]; RIN3 (IntAct/BioGRID) [PMID 32552912].
SDHB interacts with RNF113A (BioGRID) [PMID 35819319]; RSAD1 (IntAct/BioGRID) [PMID 28514442]; RTP4 (BioGRID) [PMID 33961781]; S100A9 (IntAct) [PMID 28152021]; SCRIB (IntAct) [PMID 23853584]; SDHA (IntAct/BioGRID) [PMID 19688755, 22939629, 24606901, 24983503, 26344197, 26749241 and 2 more]; SDHAF1 (IntAct/BioGRID) [PMID 24606901, 26749241, 33961781]; SDHAF3 (IntAct/BioGRID) [PMID 27499296, 28514442, 33961781]; SDHC (IntAct/BioGRID) [PMID 24983503, 26344197]; SDHD (IntAct/BioGRID) [PMID 24983503, 33961781]; SIRT3 (IntAct/BioGRID) [PMID 28514442]; SLC25A22 (BioGRID) [PMID 22939629]; SLC25A3 (BioGRID) [PMID 26344197]; SLC25A5 (IntAct) [PMID 24983503]; SPNS1 (IntAct) [PMID 12815463]; SPRY2 (IntAct/BioGRID) [PMID 21900206]; SSBP1 (BioGRID) [PMID 22939629, 32877691]; SUCLA2 (BioGRID) [PMID 26344197]; SUCLG1 (BioGRID) [PMID 26344197]; TBRG4 (BioGRID) [PMID 32877691]; TEX101 (IntAct/BioGRID) [PMID 30097533]; TGOLN2 (BioGRID) [PMID 35696571]; TIMM50 (BioGRID) [PMID 22939629]; TMED2 (BioGRID) [PMID 22939629]; TMEM70 (BioGRID) [PMID 32877691].
SDHB interacts with TNIP2 (BioGRID) [PMID 27609421]; TOMM40 (BioGRID) [PMID 22939629]; TOMM7 (BioGRID) [PMID 22939629]; TOP3A (IntAct/BioGRID) [PMID 28514442, 33961781]; TP53BP1 (BioGRID) [PMID 22990118]; TRIM25 (IntAct) [PMID 23853584]; TRIM28 (BioGRID) [PMID 29955894]; TRIM67 (BioGRID) [PMID 36215168]; TRUB2 (BioGRID) [PMID 32877691]; TSFM (BioGRID) [PMID 32877691]; TUFM (IntAct/BioGRID) [PMID 24983503, 32877691]; TULP3 (BioGRID) [PMID 33187986]; TXLNA (BioGRID) [PMID 26344197]; UAP1 (BioGRID) [PMID 26344197]; UAP1L1 (BioGRID) [PMID 26344197]; UBXN10 (BioGRID) [PMID 26389662]; UQCRB (BioGRID) [PMID 26344197]; UQCRC2 (BioGRID) [PMID 26344197]; UQCRFS1 (BioGRID) [PMID 22939629]; VCAM1 (IntAct) [PMID 22623428]; VDAC3 (BioGRID) [PMID 26344197]; VIRMA (BioGRID) [PMID 29507755]; WWOX (BioGRID) [PMID 30619736]; XRN1 (BioGRID) [PMID 15231747]; ZRANB1 (BioGRID) [PMID 35944360].
SDHB is affected by FAD (IntAct) [PMID 11803021, 14681455, 30030361]; Fe2S2 iron-sulfur cluster (IntAct) [PMID 11803021, 14681455, 30030361]; heme b (IntAct) [PMID 11803021, 14681455, 30030361]; tetra-mu3-sulfido-tetrairon (IntAct) [PMID 11803021, 14681455, 30030361]; tri-mu-sulfido-mu3-sulfido-triiron (IntAct) [PMID 11803021, 14681455, 30030361].
SDHB is in a complex with SDHA (IntAct) [PMID 11803021, 14681455, 30030361]; SDHC (IntAct) [PMID 11803021, 14681455, 30030361]; SDHD (IntAct) [PMID 11803021, 14681455, 30030361].